Compound: 3-O-METHYLQUERCETIN
Species: Homo sapiens
Database: DGIdb

Targets (15):
- APOBEC3F (apolipoprotein B mRNA editing enzyme catalytic subunit 3F): DTC
- RACGAP1 (Rac GTPase activating protein 1): DTC
- BLM (BLM RecQ like helicase): DTC
- POLB (DNA polymerase beta): DTC
- WRN (WRN RecQ like helicase): DTC
- POLI (DNA polymerase iota): DTC
- GAA (alpha glucosidase): DTC
- ADRB2 (adrenoceptor beta 2): DTC
- APOBEC3G (apolipoprotein B mRNA editing enzyme catalytic subunit 3G): DTC
- POLK (DNA polymerase kappa): DTC
- FEN1 (flap structure-specific endonuclease 1): DTC
- BAZ2B (bromodomain adjacent to zinc finger domain 2B): DTC
- RECQL (RecQ like helicase): DTC
- KDM4E (lysine demethylase 4E): DTC
- POLH (DNA polymerase eta): DTC
